# OCUM1

Organism: Homo sapiens
Source: Harmonizome dataset CCLE Cell Line Gene CNV Profiles
Set type: cell line
Association: gene-cell line associations by copy number variation of gene across cell lines
Measurement: copy number variation by microarray

cell line derived from stomach (Cancer Cell Line Encyclopedia)

High copy number (546):
MIR629, CT62, TBC1D21, LOC729739, PRMT2IP, FAM219B, MIR631, ISLR, TLE3, CSPG4, SEMA7A, ISLR2, EDC3, KIF23, SENP8, STRA6, PKM, SIN3A, NEIL1, NR2E3, PAQR5, IMP3, CLK3, CELF6, CD276,
CYP1A1, CYP1A2, LRRC49, THAP10, RPLP1, ULK3, UBL7, LOXL1-AS1, PARP6, LINC00593, SNX33, MIR4513, ARID3B, NPTN, EWSAT1, GOLGA6D, GOLGA6C, GOLGA6A, GLCE, LARP6, COX5A, INSYN1, SCAMP5, MPI, PPCDC,
SNUPN, CPLX3, LOC145837, UBL7-DT, COMMD4, CSK, SCAMP2, RPP25, PTPN9, GRAMD2A, MAN2C1, LOXL1, LOC283731, STOML1, LMAN1L, CYP11A1, REC114, MYO9A, ZNF649, ARIH1, TMEM202, MIR630, HEXA, BBS4, HIGD2B,
HEXA-AS1, ADPGK, ADPGK-AS1, ITGA11, SMAD3, CORO2B, MEGF11, PIAS1, ZWILCH, FEM1B, CALML4, CLN6, LCTL, SPESP1, RAB11A, ANP32A-IT1, MIR4312, MIR4311, SKOR1, MAP2K1, TIPIN, DIS3L, IQCH, AAGAB, SMAD6,
C15orf61, IQCH-AS1, SNORD18C, SNORD16, RPL4, SNORD18B, SCARNA14, SNORD18A, SNAPC5, CCDC33, HCN4, NEO1, GOLGA6B, MAP2K5, UACA, ANP32A, MIR4681, TIAL1, BAG3, RGS10, MCMBP, SEC23IP, PML, HSP90AB4P, MINDY2,
SLTM, INPP5F, FAM81A, ALDH1A2, AQP9, GCNT3, GTF2A2, BNIP2, RNF111, MIR2116, LDHAL6B, GRK5, ADAM10, CCNB2, FOXB1, MYO1E, MIR1272, RBPMS2, PLEKHO2, PIF1, LIPC, IGDCC3, PDCD7, UBAP1L, KBTBD13,
CLPX, SPG21, ANKDD1A, CILP, MTFMT, RASL12, SLC51B, POLR2M, TCF12, LINC00926, MYZAP, GCOM1, C2CD4A, TRIP4, PCLAF, OAZ2, ZNF609, C2CD4B, ANKRD36B, IGDCC4, PARP16, CGNL1, MGC15885, MIR4511, MIR190A,
VPS13C, LACTB, RPS27L, ICE2, INTS14, PPIB, SNX22, SNX1, APH1B, CA12, SLC24A1, DENND4A, TLN2, GOLGA6L9, RPS17, USP3-AS1, FBXL22, RAB8B, TPM1, DPP8, CIAO2A, CSNK1G1, UBE2Q2P2, DAPK2, USP3,
ANXA2, RORA, HERC1, HACD3, RPL23AP7, TPTE, LOC340357, MIR3926-1, MIR3926-2, LONRF1, DLC1, MICU2, ZDHHC20, SAP18, SKA3, MRPL57, C8orf48, AMER2, MIPEPP3, C1QTNF9, LINC00424, SPATA13-AS1, MIR2276, SPATA13, SACS,
SGCG, RNU6-67P, NUDT15, ATP12A, WBP4, SUGT1P3, MTRF1, MIR5006, NAA16, OR7E37P, RGCC, SUCLA2, VWA8-AS1, KBTBD7, VWA8, FGF9, AKAP11, TNFSF11, TUSC3, SHISA2, ITM2B, RNF6, RB1-DT, PABPC3, CDK8,
KBTBD6, LATS2, TPTE2P1, PARP4, TNFRSF19, LINC00327, C1QTNF9B, PCOTH, MIPEP, MIR320D1, BASP1P1, ERICH6B, XPO4, SIAH3, CBY2, ELF1, FAM216B, LINC00563, MED4, MED4-AS1, LCP1, RUBCNL, RNU6-66P, EXOSC8, ALG5,
SLC46A3, MSR1, LACC1, CCDC122, CPB2-AS1, CPB2, MIR621, MTMR6, SLC25A15, MRPS31, HTR2A, SNORA31, TPT1, KCTD4, CPAP, SLC25A30, LINC00330, CSNK1A1L, SUPT20H, TPT1-AS1, DGKH, SLC7A2, MTIF3, GTF3A, COG3,
EEF1AKMT1, LNX2, MIR4499, MIR383, LINC00462, GSX1, POSTN, WASF3, POLR1D, RCBTB2, GPR12, TRPC4, RFXAP, ZC3H13, POMP, LINC00366, NUP58, RNF17, TPTE2P6, SLC7A1, TPTE2P5, MAB21L1, GTF2F2, NRAD1, CDX2,
NHLRC3, LINC00571, UFM1, GPALPP1, SMIM2-IT1, NUFIP1, ENOX1, LINC00547, TPTE2P3, RASL11A, ESD, SNORA27, RPL21, SNORD102, TSC22D1-AS1, CCNA1, CYSLTR2, FOXO1, FGF20, MTUS2-AS1, LPAR6, SERTM1, SMAD9, UBL3, LHFPL6,
VPS37A, MTMR7, PDX1, PAN3-AS1, NBEA, MICU3, URAD, PAN3, FLT1, PROSER1, SERP2, IL17D, DHRS4L2, IFT88, GJB6, LINC00558, LINC00598, PDGFRL, USP12, TSC22D1, CCDC70, MIR4703, SOHLH2, SPART-AS1, SPART,
DCLK1, LINC00548, CRYL1, STOML3, MIR1297, MEDAG, CNMD, SUGT1, LINC00332, OLFM4, LINC00544, TMEM272, DHRS12, EPSTI1, LINC00297, WDFY2, TEX26-AS1, CNOT7, ZDHHC2, LINC00457, LINC00398, MIR4305, COG6, KATNAL1, GJA3,
GJB2, AP1G2, JPH4, DHRS4-AS1, DHRS2, ATP5F1EP2, RNU6-64P, FREM2, RNU6-78P, CAB39L, HSPH1, RXFP2, RNU6-52P, TUBA3C, DLEU7, RFC3, DLEU7-AS1, RNASEH2B-AS1, MIR759, MLNR, PCDH8, SETDB2, CDADC1, ZAR1L, FNDC3A,
LINC00426, ST13P4, MIR5007, HMGB1, USPL1, SPRYD7, HNRNPA1L2, LINC00421, ANKRD26P3, NRL, CPNE6, CARMIL3, PSME2, EMC9, DCAF11, FITM1, PSME1, PCK2, N4BP2L1, MICOS10P1, N4BP2L2-IT2, N4BP2L2, MTUS2, THTPA, ZFHX2,
DHRS4L1, LINC00442, EBPL, KPNA3, PHF11, RCBTB1, FAM124A, SERPINE3, MIR5693, CTAGE10P, BRCA2, VPS36, CKAP2, CEBPE, C14orf119, MIR3613, PSPC1, RNF31, MDP1, IRF9, TM9SF1, CHMP4A, REC8, TSSK4, IPO4,
NEDD8, NEDD8-MDP1, TINF2, GMPR2, ANKRD20A9P, DLEU1, ALOX5AP, DHRS4, FLT3, THSD1, TGM1, KL, KCNRG, RNU6-76P, TRIM13, MIR208B, PDS5B, ARL11, STARD13-AS, ATP8A2, NBEAL1, LINC00423, UTP14C, ALG11, CMA1,
MPHOSPH8, INTS6, MIR16-1, CCDC169-SOHLH2, CCDC169, RNASEH2B, MIR15A, ATP7B, RB1, OR10G3, SLC7A8, REM2, CDH24, ACIN1, TRMT9B, SALL2, AJUBA, MIR4707, PRMT5, C14orf93, HAUS4, RBM23, OR10G2, PSMB5, PSMB11,
ZMYM2, DAD1, ABHD4, CBLN3, KHNYN, SDR39U1, NYNRIN, NFATC4, RIPK3, CIDEB, LTB4R2, ADCY4, RABGGTA, NOP9, LTB4R, DHRS1, NGDN, CTSG, GZMH, GZMB, MIR208A

Low copy number (80):
- MIR518A1 (microRNA 518a-1)
- GBA1LP (glucosylceramidase beta 1 like, pseudogene)
- GBA1 (glucosylceramidase beta 1)
- SCP2 (sterol carrier protein 2)
- NDC1 (NDC1 transmembrane nucleoporin)
- ZCCHC14 (zinc finger CCHC-type containing 14)
- LOC100507557
- SPOP (speckle type BTB/POZ protein)
- GSTO2 (glutathione S-transferase omega 2)
- GPR137B (G protein-coupled receptor 137B)
- NPAS2 (neuronal PAS domain protein 2)
- CLNK (cytokine dependent hematopoietic cell linker)
- MIR3978 (microRNA 3978)
- RBM20 (RNA binding motif protein 20)
- GGACT (gamma-glutamylamine cyclotransferase)
- CRADD (CARD and death domain containing adaptor protein)
- TMEM164 (transmembrane protein 164)
- OR2T34 (olfactory receptor family 2 subfamily T member 34)
- FUT2 (fucosyltransferase 2 (H blood group))
- DAB1 (DAB adaptor protein 1)
- FAM110C (family with sequence similarity 110 member C)
- PLA2G4F (phospholipase A2 group IVF)
- RABL2B (RAB, member of RAS oncogene family like 2B)
- LOC400736
- NUTM2G (NUT family member 2G)
- ACR (acrosin)
- MIR3201 (microRNA 3201)
- PRAMEF9 (PRAME family member 9)
- PRAMEF15 (PRAME family member 15)
- PRAMEF14 (PRAME family member 14)
- MAPK8IP2 (mitogen-activated protein kinase 8 interacting protein 2)
- LOC90834
- MIR4535 (microRNA 4535)
- PIM3 (Pim-3 proto-oncogene, serine/threonine kinase)
- IL17REL (interleukin 17 receptor E like)
- LOC284933
- SYCE3 (synaptonemal complex central element protein 3)
- KLHDC7B (kelch domain containing 7B)
- SCO2 (synthesis of cytochrome C oxidase 2)
- ZBED4 (zinc finger BED-type containing 4)
- ARSA (arylsulfatase A)
- ALG12 (ALG12 alpha-1,6-mannosyltransferase)
- TUBGCP6 (tubulin gamma complex component 6)
- BRD1 (bromodomain containing 1)
- LMF2 (lipase maturation factor 2)
- MIOX (myo-inositol oxygenase)
- NCAPH2 (non-SMC condensin II complex subunit H2)
- ADM2 (adrenomedullin 2)
- RPL23AP82 (ribosomal protein L23a pseudogene 82)
- MOV10L1 (Mov10 like RNA helicase 1)
- VIPR2 (vasoactive intestinal peptide receptor 2)
- HDAC10 (histone deacetylase 10)
- MAPK12 (mitogen-activated protein kinase 12)
- CHKB-DT (CHKB divergent transcript)
- SHANK3 (SH3 and multiple ankyrin repeat domains 3)
- PANX2 (pannexin 2)
- TYMP (thymidine phosphorylase)
- GLIS1 (GLIS family zinc finger 1)
- MAPK11 (mitogen-activated protein kinase 11)
- MLC1 (modulator of VRAC current 1)
- BEND3P3 (BEN domain containing 3 pseudogene 3)
- PLXNB2 (plexin B2)
- GMDS-DT (GMDS divergent transcript)
- CHKB (choline kinase beta)
- UTP18 (UTP18 small subunit processome component)
- NFATC1 (nuclear factor of activated T cells 1)
- DENND6B (DENN domain containing 6B)
- TRABD (TraB domain containing)
- SELENOO (selenoprotein O)
- CRELD2 (CRELD disulfide isomerase 2)
- SBF1 (SET binding factor 1)
- QARS
- CIMIP7 (ciliary microtubule inner protein 7)
- USP19 (ubiquitin specific peptidase 19)
- LAMB2P1 (laminin subunit beta 2 pseudogene 1)
- LAMB2 (laminin subunit beta 2)
- CCDC71 (coiled-coil domain containing 71)
- KLHDC8B (kelch domain containing 8B)
- QRICH1 (glutamine rich 1)
- IHO1 (interactor of HORMAD1 1)
